# AR (part 1 of 3)

Organism: Homo sapiens
Source: Harmonizome dataset ChEA Transcription Factor Targets
Set type: transcription factor
Association: target gene-transcription factor associations from low-throughput or high-throughput transcription factor functional studies
Measurement: association by data aggregation

androgen receptor. The androgen receptor gene is more than 90 kb long and codes for a protein that has 3 major functional domains: the N-terminal domain, DNA-binding domain, and androgen-binding domain. The protein functions as a steroid-hormone activated transcription factor. Upon binding the hormone ligand, the receptor dissociates from accessory proteins, translocates into the nucleus, dimerizes, and then stimulates transcription of androgen responsive genes. This gene contains 2 polymorphic trinucleotide repeat segments that encode polyglutamine and polyglycine tracts in the N-terminal transactivation domain of its protein. Expansion of the polyglutamine tract causes spinal bulbar muscular atrophy (Kennedy disease). Mutations in this gene are also associated with complete androgen insensitivity (CAIS). Two alternatively spliced variants encoding distinct isoforms have been described. [provided by RefSeq, Jul 2008] (NCBI Entrez Gene Database, 367)

Genes (6276):
CFAP91, DENND1A, DENND11, CKM, DDC, ARHGAP5, USP25, SMAD4, ERRFI1, CARMIL3, PLPPR1, PDLIM5, CD3E, CEP44, ASAP1, LOC284798, ZNF557, LUC7L, SMARCC1, EDC3, HIF3A, MTHFD2L, MTFP1, PDCD6IP, TTC3,
LINC00588, PECAM1, CTBP2, TNFRSF11A, RGP1, RAE1, TYW2, DBH, TENT2, SDHA, STON2, STK24, SNX21, LIN28A, FGD4, LOC285692, PUS1, PTCH1, TRIM48, RPS6KB2, PIK3C2G, ZFAND3, CHORDC1, HOXA5, ATOH8,
PTPRK, C12orf71, PRH1, SAMTOR, MAPK11, HSD3B2, TAPT1, LONRF2, MYOM2, CREB3L1, GPR15, OTX2-AS1, SPDYC, SHANK2-AS3, CHL1, RALBP1, STRA6, HSPA9, CD9, FAM20C, TBC1D22B, SLC35F1, KRTAP5-6, CCNJL, LRRC18,
UGT1A7, CYP1B1-AS1, ST7-AS2, OR10H2, GNPDA2, SPATA6, CD38, HLA-F, SLC38A1, COBLL1, NDFIP1, CPQ, EXOC3L2, HIBCH, DPY19L2P4, CPEB4, KLF15, ZNF407, HPCA, GBA1, CITED2, SPRED3, EFCAB11, CACNG6, RASSF9,
SINHCAF, SHROOM2, NTM, AKR1C2, FIBCD1, SLC25A46, OR9Q2, CPO, GYS2, ULBP2, HMGN4, C1QTNF3, TGOLN2, PLXNC1, AK5, PKD1L1, SCARNA3, MBOAT2, PRDX5, LINC00474, ENPP3, HIVEP3, MRPS11, OPN1SW, ST7L,
HRH4, ACAD11, OR1E1, ZBTB9, MPDZ, STAP1, RSPH14, EXOC2, MPPED2, SMARCA1, OLA1, WNT5B, EPSTI1, AQP2, CRTAM, ANKRD53, HOMER1, PYGO1, MTMR14, ATP8A1, HM13, TCF15, WIPF1, COL8A1, FRK,
TMEM266, MAN1A1, MSX1, PHYHIPL, KRT75, PTPN14, DOP1B, CHML, MAP2K4, LCP1, PRAC1, ZFP41, WNT7B, MAD1L1, COL9A1, PPARGC1A, MCF2L2, ENG, DCD, ZNF740, PDE11A, FN1, GGCT, SLC16A7, MARK4,
TCHHL1, UNC45B, DIRC3, CDH4, PAX1, RPS6KA5, ALDH1A1, PAICS, DYNLT2B, TTK, DNAJC12, FICD, PLPP1, MAP3K10, KHDC3L, ZNF805, SSR4, ARHGEF11, AGO2, KYAT3, MIR548Q, SSH2, UGT2B17, TMEM63C, CCDC88A,
LGI1, TRIM32, NLRC5, RTP3, DEFB128, BMP6, IL1RAPL1, CYP24A1, SIX3, KU-MEL-3, ARL5B, TDRD6, NXPH3, LOC145474, TNN, P2RY10, TMCC3, REV1, FAF1, NUP155, SLC37A1, NUFIP1, FASTKD2, PARP6, TMEM9,
ZBTB8B, BCL10, LZTR1, COMMD4, ZNF143, PARP8, PCDH18, EIF3D, SLC1A2, E2F3, ELMO2, PLA2G4F, OMP, SNX1, LOC400794, RTN4IP1, CCR9, EPHA10, PTK2, BLOC1S4, LRRC17, SNORD1C, SERPINI1, B3GNT1, SPEF2,
LBP, CAPN9, SYNRG, LLPH, GOPC, ZDHHC14, IKBKE, ATG7, ACBD3, METAP1D, CNNM1, CAPN3, PRDM11, ZBTB35, CATSPERD, GPR65, IL10RB, TMEM267, HS3ST3B1, PADI2, SPTBN1, PAMR1, KIR2DL1, FUZ, EPC1,
FCRL5, TRIAP1, ZNF273, BEND5, JHY, RUNDC3B, PDE2A, VSTM2L, POC5, PIP5KL1, CSTF2T, CPLX4, NLGN4X, AP2B1, GATA6, PRSS50, DAAM1, DBT, PRDM7, ZNF252P-AS1, WNK1, IL12RB1, SASH3, ARSK, RETREG3,
PIGL, BCL2, NUP54, AFTPH, MAGI2, GLI2, ENOX2, IGF1, RBM12B, ISG20, PCGF2, FLG2, TMC5, HOXA7, FAM13C, SBNO1, SH3BGR, FXYD3, PER2, LINC02210, ST6GAL2, TNFSF11, HTR4, NADSYN1, ZNF385B,
UGT2B28, SH3GL1, FRMD3, KCTD21, METTL22, GABRA6, LAMA4, MAP2K1, SCARB1, SPG21, KRT6B, ATP8B2, FBXO10, DNMBP, NET1, NBEA, MMP20, PDLIM3, COG1, B3GALT2, C2orf76, PRKRIP1, LCK, XRN2, KLF7,
GRM7, DUT, POLR2A, ROCK2, AGPS, ANKRD10, KIF25, IQUB, SPATA20, RFT1, OTUD6B, CYBRD1, ADAM10, NOBOX, ARHGAP26, FRMPD2, PRKCI, FGGY, PSMF1, PPM1L, MED25, TNNI3K, OVCA2, MANBAL, MTRR,
PTPRN2, LRIG3, NXPH2, F11R, TM4SF19, SOX6, SGSM1, ALX3, P2RY14, KLK8, TSPAN9, SYPL1, TOPAZ1, RAB6B, ABCA13, PRKAG1, CABCOCO1, CC2D1A, PPT1, SMAD3, PPP6R2, MAPK15, NUBPL, TMPO, ARPC3,
MYB, CEP350, BTN2A2, MCL1, HEPACAM2, MRPL18, BCAR4, KCNH2, LRRC7, TCP10L, HNF4G, ADAM28, C11ORF48, OSBPL9, TBXT, ZNF436, EPS8, C16orf54, PJA1, SPHAR, ETNK2, PARG, SNORD116-9, RBBP8NL, SLC26A5,
LGALS3BP, DSCAML1, MIR340, RAI14, DNAJB3P, SLC27A3, LINC00323, DHODH, PARD3B, ST3GAL1, FSTL4, ECE1, PEX3, INVS, DHDDS, DSG4, GABRB1, HSPB1, LRIG1, NCKAP1, HDGFL1, MTBP, PPIP5K2, PUM2, DHX15,
RSPO3, POTEE, SMARCD3, ESRRB, CBLB, TRPV3, RGMA, RASSF3, NIP7, GPR17, SOX2-OT, HSPA4, SRPX, IL1R1, CYC1, SCARNA2, WFDC8, SAXO4, SNAI2, NUP93, GBX2, LRRC28, FBXO21, ANKRD27, KAT6B,
DNAH7, QTMAN, GNAS, MID2, PKHD1, TSHB, TRAPPC3, EEPD1, GRB10, GSDMC, WFIKKN2, PRMT6, ABCA9, GNPNAT1, SPG11, CD58, RCAN1, STAMBP, TEAD3, UPF1, ANAPC13, RNF185, C4orf36, NRG2, RGS6,
FOXK2, SLC2A7, RNGTT, TKTL2, SCPEP1, TNKS2, TRERF1, NPY, FBXO9, CDK14, LINC01465, RTN4, LRP2, ENTREP1, MLC1, GTSE1-DT, RAP2B, TRPC5, C7orf25, TIPARP, STRN3, TLE4, SPTB, PSMD1, MNMIP1,
PASD1, ITIH6, MICAL2, ZNF831, CFAP299, EDEM2, CABIN1, FGF1, PLAAT1, HAUS2, DBN1, FFAR4, CHST11, PENK, MIR1470, COLGALT2, LOC100128164, RGS16, SLC25A34, ZDHHC1, RASGRP1, DNAH2, STPG1, OR52K2, OXSM,
CPEB3, CLC, FOXP3, PRDM9, H4C3, MYBBP1A, ATP6V0A2, RGN, CXCL8, VPS13D, CALM1, BMPR2, ZNF383, DNASE2B, ATP1B3, SLC16A14, LIN7A, TNFRSF10B, CLOCK, CT45A6, LCTL, NPHP1, LIFR, MACROD1, S100A11,
ULK4P1, ZDHHC7, AHNAK, GPR25, DPY19L4, BARHL1, CTAGE6, DGKI, MEI1, SDS, CHSY3, GSTTP2, C9orf152, ANKS3, CHRNA2, TAOK1, TAFA1, SS18, DNAJC9, POPDC1, GATB, FSHR, SFPQ, POU6F2, NT5E,
DSCC1, ADGRL3, LEMD1, NEUROG3, IL36R, PNRC1, HPGD, MRPL46, LOC81691, PLXNA4, FAM171B, FAM170A, MAP7D1, LMNTD1, CRABP2, RAC3, AASDHPPT, ZNF322, ZNF582, TNK1, TSSK6, IDO1, FBXO38, QDPR, NR2F2,
ARHGAP32, LUC7L3, ACSL3, MBD2, ATP6V0A4, PRDM13, SGPP2, LOC645166, SLC44A2, HMGA2, NOM1, SLCO2A1, SNORD115-44, PRR20E, SLCO4A1, TM6SF1, CAPN1, CYP2A6, SLC25A10, ZNF274, AKAP7, KLHL6, FGF17, ZNF22, SNORD50B,
TXNDC16, PAPPA, DHX34, DSC2, OR52M1, ITGA6, CTNNBL1, SLC46A2, PALM2AKAP2, SNORD15A, CYP4V2, IBTK, PLCE1, ZBTB34, HIF1A, RGL4, DIRAS3, SLC23A2, USP40, RGMB, TBL1XR1, TRAPPC11, SNX20, CD93, IL6R,
CRH, CYP2J2, EFNB2, SPRED1, AAGAB, UTP4, SLC41A2, ERAL1, NAA25, SIM1, PIK3AP1, SPESP1, KRTAP15-1, BACH2, MTUS1, GKN2, HINFP, SAG, KIDINS220, ANXA3, CDK5RAP2, ABCA4, KC6, IMPG1, SIN3B,
PSMC6, USP43, CCT6A3P, LSM4, KRTAP11-1, RANGAP1, SEMA3D, C1orf54, PTHLH, HTRA1, MAP1LC3C, HOXA13, SAMHD1, ASB4, RCN2, PC, ARAP3, LINC00189, LMO3, UCHL3, PCBP3, DUSP19, CRTC1, CAPN7, KCNK12,
PTPN4, RABGAP1L, ECEL1, DUSP10, MBNL3, PEX10, LINC00320, F13A1, CSMD2, KIAA0586, ETV6, NEK1, SLCO5A1, EMID1, NIBAN1, SLCO6A1, TRNAU1AP, PXDN, SIRAL2, SLC44A3, TRAPPC9, MFAP3, KY, WARS2, RBMS3,
C16orf90, SARNP, B3GAT1, PAQR5, PRAMEF20, ZNF521, FOXO3, PDPN, FFAR2, PRKG1, UPF2, PHLDB1, MGAT5B, SLC25A37, MAGI1, PARD6B, CCDC81, RAPGEF5, TPCN1, UBXN2B, LHFPL6, DEFA1, TMEM98, ANAPC15, ZNF230,
FAM169A, CD99, SLC26A3, ASPH, RAI2, WSB1, STT3A, MLNR, SOX8, CACNA1S, GPR152, CCDC172, SLC36A3, CDK19, NR1D1, CBLL1, MFHAS1, GSR, ADCY5, PAK1, FBXO6, LAMA5, NRF1, AFG1L, LIPC,
NOLC1, GH1, RALGAPA2, RPP25, CD180, EQTN, MICU2, RARRES2, SRD5A2, DMXL2, SLC5A4, RNF17, RGS5, ZMYM5, TRPC1, RETREG1, ACTC1, PRDM14, RGS9BP, DSE, PTPRG, ENPP2, GRIK2, PHLPP1, CEP164,
TTC28, PRELID2, PTGER4, ANAPC16, CNPY2, SIRPA, VRTN, VAPA, RIMS4, LSM7, CFAP298, RPA4, FUT9, CTNNA1, STMN4, DDX18, C2CD2, TBCC, SEM1, TIMM17B, ASB6, NOTCH3, KCNMB2, PCDH20, IFNK,
PSTPIP1, SNRNP40, PROSER2, COL22A1, H3C2, MYC, TUBB7P, UBR3, RHOJ, IFNLR1, MAP2K7, ASAP2, HAT1, PSD3, LRRC8D, KLHL11, CAMKK2, PRR35, RHBDL1, DDIT4, KHDRBS2, BRWD1, MAOB, NSG1, EDARADD,
MTFR1, COG2, CCDC54, MAGI3, RRBP1, VWA5A, PDE4D, NEBL, NFRKB, ZNF787, SPTSSA, BRD7, TRIM52, VAV2, LOXL2, EYS, FAM81A, PRPS2, PLXNA2, PPP4R4, CNTNAP2, ABCB1, PRSS55, MIR30D, ZIC4,
RORC, SRRM2, PREX1, DPYSL5, TSPAN7, MAL2, C1QBP, AP3S1, SLC14A2, TNFRSF8, GREB1, TSPEAR, EIF4E1B, PDIA3, MIR718, GRIA4, CHRNA3, ZNF266, ALDH5A1, ACYP1, TGFBR3, TXNDC5, ANKK1, TMEM250, ATP5F1EP2,
ASTL, FOXJ3, CDHR3, ZIC1, CXorf51A, MIR1205, LINC00575, RIN2, ARFIP1, SLC4A7, CCL7, SON, TAF6, FKTN, AQP9, CHST10, MDFIC, SPRN, RARS1, EFNA1, NCOA7, P4HA3, ABLIM2, ZMYM4, FAM174A,
ITIH5, H2BC5, MYO1A, ZNF322P1, DIPK1C, EPS8L3, RTP4, BMF, CYLC1, ZNF496, PART1, GOLGA8A, HUWE1, LINC00479, DOCK4, PRKAR1B, LOC407835, NDUFAF7, DUSP7, HSPD1, EFHB, APBB2, PRKAR2B, MIR99AHG, HCN4,
CADPS, GALM, ADD1, COL26A1, ATG12, PWWP2A, GSTO2, GRK2, MGAT4C, OAF, TCAM1P, BMP8B, MTCL2, KMT5B, PSMA6, LRRC37B, PLSCR4, CELSR2, CERT1, TREML4, BAZ2B, ZFYVE16, ACAT2, CAMK2B, OR10T2,
SSBP2, SLC4A4, GATC, ATP2A3, ILDR1, KIAA0753, QRICH1, CLTRN, LHCGR, SLC9A5, DNAJB12, TTC7A, LONRF1, EIF1, SIK3, CLPX, ARMC5, KLC1, STRC, FAM135A, MRPL23, ZNG1B, CFAP58, MSH3, NOL10,
WDR70, FAM91A1, IFNAR1, ACKR3, MYO3B, NUDT7, NUDT12, FAM193A, KRTAP22-2, CYP4F22, LRRN3, ARHGAP11A, PLGRKT, MYLK4, OR4E2, GLIPR1, AADAT, SPINK5, HABP4, STIL, SLITRK5, SRRM4, YTHDC1, TNFAIP6, KAT2B,
PDE6A, N4BP2, CKMT1B, KCTD1, MSH2, ZNF678, PHF20L1, ZDHHC23, TMPRSS5, MAN2A1, SEMA3A, ZBTB16, PSMD6, AXDND1, CCDC191, MCFD2, TERB2, SBF2, EIPR1, INSC, FER1L4, STARD13, TGM2, RABGGTA, NKX2-2,
EPHA5, KLHL3, DNAAF5, SLITRK1, TMEM114, DNAI2, EYA3, TNFAIP8, WASH2P, CIAO2B, MIR1-2, HEBP2, TCIRG1, CNGA3, JMY, PGAP6, C8B, PNLIP, NUP210, LSM5, PLPP6, ELP5, ATP9B, NMT2, PMVK,
CPLX2, TMEM163, PNLIPRP1, AGTRAP, ZIC5, CDH15, TBC1D25, ADAM22, SCAMP4, GOLT1B, RPL37A, BEND6, SLC13A5, AZIN1, CDC42EP3, AGTPBP1, FBN1, ZNF589, ITGB8, BAZ2A, VLDLR, KCNJ3, PRKDC, C17orf58, MIR148A,
MAN1C1, VPS53, KLHL9, RFX2, SLC13A3, COA1, C6orf89, RPH3AL, DGLUCY, SLC26A1, DUSP9, CALML4, YRDC, CACNG1, HGF, RAD21, RNF183, WDR11, SMDT1, ERBB4, STIM2, GPD2, CDH12, EPHA7, LINGO2,
OR5K1, GAPT, MARCHF10, RAB14, DDX52, RASGEF1C, RSPO2, WNT10B, ACTL6A, PPP1R2B, GABRB2, PCSK2, COPS7B, GULP1, RAP1B, RAB4A, CASP2, TTLL5, YIF1B, RPA1, OBSL1, SHKBP1, TMEM62, RHOBTB1, NEGR1,
NRXN1, DTD1, SLC22A5, EXOC4, SCNN1B, IL20RA, UPP1, DNAJC19, KCNIP1, TADA2A, LEO1, TESMIN, STX8, KANSL1, SYNE3, RLIG1, ELL2, PPP4R1L, FZD10, G2E3, ZNF23, ORMDL1, ECE2, RETNLB, SPATA17,
RNF168, AP3S2, GABRG1, MPP7, SLC26A7, AFF2, ARR3, SERINC5, NEK11, NPTX1, EPHA3, EPB41L5, ANKMY2, TRMT11, LHX8, DMBT1, ALPL, EML4, DNMT3A, TTN, NAV3, CACHD1, EDDM3B, TFAP2C, KRTAP19-8,
CCN2, ACTN2, WDR88, CHP1, MED12L, DDX17, PRDM1, CD24, FOXK1, OR8H1, USP37, PUDP, NECTIN1, PPP2R2B, MARVELD3, PAK5, ADORA1, RNF41, PIK3IP1, STX7, LTN1, SGSH, LRRC41, LOC400940, CASC3,
NDUFC2, AGBL1, MYO3A, TASOR, CUL3, KLHL2, SF3B5, AFG2A, ZNF77, JARID2, METTL8, BICD1, PARM1, UGT2B10, GNAO1-AS1, MXRA5, NPAT, WDR47, KRTAP10-10, SCN2B, EFNA5, SPRR1A, SERPINB2, WT1, CCDC112,
ZNF746, ACAP2, RBM25, EDEM1, LRRTM1, MRPL14, SPATA31F1, PTPRD, BBS1, CPT1A, NAGK, UNC5D, ST6GALNAC5, MCOLN2, WDR19, FAM117B, MYO1E, STAT4, HOXA4, IKBKB, CACNA1B, SPRY1, BNC1, BPIFB1, CNOT2,
TXNIP, NCKIPSD, SLC35C1, PGM2, GSTA3, PACS1, SLC12A8, MIR367, RPLP1, PVT1, FJX1, CXorf58, ATP1B2, ESR1, PPAT, NOXO1, TMEM39A, UBAP2, RPL37, MSRA, ZFAND6, TRIP10, SGK1, SLC16A1, PITX1,
KLF12, FERMT3, ZBTB45, KIR2DS4, CPB2, WDR72, AMACR, MYRFL, SVEP1, HSCB, NDUFA3, CFAP300, FSCB, PTTG2, REP15, ANKRD29, ARAF, PAIP2B, ACO1, CLVS2, CACNG2, ARHGAP35, SUGT1P3, SYNDIG1L, SERPINB4,
PLAA, CARD11, WDR1, POP4, DEFB134, TMEM64, REG3A, AXIN1, RPL21P44, DDX60, SLC38A9, STPG2, ZNF137P, MRPS2, ERICH1, PACC1, PGPEP1, CHAF1B, ZSCAN20, CALHM6, DOCK7, MYORG, SLC17A2, CLDN8, ELK1,
DNAH6, GALNTL5, PLB1, MIR1538, PDZD2, EDNRA, PTGIS, FAM135B, MAGEE1, OTOR, MYO9A, MACO1, GUCY1A1, SRCAP, FLJ41733, ARMC9, CD200R1L, RANBP1, LOC284788, PRKACB, WBP4, AP2A2, LEPR, GPM6A, TPT1,
URI1, SKOR1, STXBP5L, MTMR3, STK31, PELO, SDC4P, PLEKHA5, MYL9, DRAM1, HERPUD1, KIF21B, B4GALNT3, TMEM126A, DPP4, PHYH, RSAD2, GSC, ZNRF2, PAPOLA, CRISP2, ADRB3, SMC4, CCDC141, CLASP1,
MARS2, TMEM132D, BORCS5, C19orf47, BHLHE40, PARP14, MCM4, ERO1A, ALDH1L1, GARIN6, EGF, SNX13, MRTFB, SLC13A4, PKD2, OR10A7, RIMKLB, TCIM, C15orf32, C2orf68, LRRFIP1, MIIP, MAML3, CDYL2, NCAM2,
HS1BP3, RRAGC, SBK1, STK26, CDH2, TBX5, DTX1, SLC6A5, SCAMP2, NR2F1, AGR2, TP53TG1, PHOX2B, RAMP1, TBC1D31, E2F1, HDAC9, MIR101-2, CCZ1B, KCNQ1, ERICH5, IFFO1, BIVM, ACY1, RAC1,
NF1, CCDC88B, TMEM67, MPP1, MUSK, SH3PXD2A, ERMARD, EDA, NHERF1, ALDH7A1, OLFML3, ZNF148, ZNF695, CLPTM1L, OR2A25, CDC14B, CFAP43, SDHAF4, OSTN, ASB14, NWD1, BTC, WDR53, GLUL, MGME1,
SMARCA4, ELAVL4, DENND5B, OR2A20P, NDC80, FGFR1, MTMR11, TMEM132B, WAC, HYDIN, TMEM151A, FBL, ASL, ARHGAP28, C1orf21, NPHP4, TOP2B, GAL3ST3, TJP1, ASCC2, IL13RA1, RANBP10, TRMT10A, INF2, SCN10A,
RIPPLY3, CD96, TMEM154, TP53I11, SIGLEC6, ADRA2A, RPRD1B, HEY2, XKRX, BMPR1A, DEPDC1, CRACR2A, SNX25, PDE6H, COL21A1, SETD3, LRFN3, SERPINI2, ZBTB32, RPL22, RFX8, GLDC, CYP4B1, VGLL3, NHEJ1,
RAB1B, HBS1L, SYCP1, SREK1IP1, ECT2, CLUH, MRPL38, NHLRC2, ANO10, NKX3-1, TMSB4Y, ANKRD34C, PCSK1, GSE1, SVOP, RPL27A, POFUT1, MIR1297, ZDHHC2, FBXO16, DNAH14, G3BP2, CITED1, OR2A5, PRB1,
CYFIP2, LELP1, CLDN10, CTTNBP2NL, ARHGAP21, TMF1, DEDD2, MRPL21, LTK, PPBPP2, LRRIQ4, TFPI, RANBP9, TARBP1, ZC3H15, BMAL2, AZGP1, MAP3K11, ERCC6L2-AS1, ADTRP, ARHGAP6, CENPE, SLC22A2, ARGLU1, OR4X2,
ZMIZ1, FKBP1A, ARNT2, NID1, SUSD4, SNCA, B3GALT1, GATD3, GPR119, EREG, CPNE1, MORC2, NIN, CCNH, RFPL4A, PPM1H, AFF1, AP1G1, ATG14, TPTE2P1, RBM19, SUSD5, LCE3B, KDM1A, IKZF2,
PLA2G5, ZNF609, UBE3B, LY9, SCUBE2, PIK3R5, HNRNPAB, ANKRD12, MAPRE2, AGTR1, THSD4, NCAM1, AMTN, CSGALNACT1, B3GALNT2, TLNRD1, KCNB2, TBC1D5, ADGRD1, FERD3L, RUVBL1, USP50, HCRTR1, TMEM140, ZNG1E,
C1orf87, FZD3, CDKAL1, POM121L12, MIR492, HEYL, FAM3B, LPA, TDRD10, DAB1, RRM2, POU5F1B, PPRC1, TRIM13, PPFIA1, STXBP4, NME7, ST18, RBMS1, SDC2, SEL1L3, DCK, LMX1B, MAP3K4, FGF7,
GOLGA4, MRPL33, LOC644669, GABRA3, SLC32A1, MIR147A, EEF1E1, TMEM144, SAMD12, SMURF1, COMMD6, RASGRF1, MMADHC, C14orf132, AFF3, ARL2BP, UPP2, ZC3H12C, LPGAT1, SUPT3H, ABL1, SNORA70C, CACNA2D1, LPIN2, SLC35B4,
SMOC2, CEP192, UQCC1, ATP1A3, GADD45G, MIR103A2, BTF3L4, NLRC3, CD2BP2, PRKCA, ONECUT2, TK2, WDR43, KLF13, ABHD2, ME2, RPE, LINC00469, SLC30A1, MRPL1, LIPH, NAT16, ASRGL1, DNM1L, ZNF767P,
PCED1B, CLEC16A, STRA8, GMPR, LIPE, DNAJB9, HAPSTR1, PIK3CA, QNG1, COL27A1, CCR3, NUTF2, C5orf24, WFDC13, MAP3K20, RASSF5, TLN2, MMUT, NEDD4, SRPK1, FBN3, STX10, U2AF2, LETM2, PRSS1,
CNTNAP4, SPPL2A, MARCO, IL2RA, PIK3CD, IGFBP3, PHF21A, NOX5, SVIL, ANK1, PDGFB, RNU11, DNAJC17, CLDN14, CXCL2, POLE3, TM4SF18, OR1L3, FGL2, MIR520A, KIAA1217, HSD17B6, MORF4L1, TYW1, B9D1,
KALRN, CENPF, ARFGAP2, TCTN3, SLC6A9, SMG7, MAGOHB, ZNF596, SLC25A30, LRP5L, MOS, CLEC4G, OR2A14, IGDCC4, CCL3L1, EDN3, PAX9, IQCE, MRAP, USP39, APBB1IP, GARIN3, MVB12B, NFYB, FAM181A,
FLT3LG, NEURL1, CORO6, ITGB3, NUAK1, KIF13B, KLRF1, OR5H6, SAMSN1, HHLA2, POMC, USP10, RECQL4, MIER3, UBE2W, NBPF10, TMEM43, SPIN3, SYNE1, MACC1, NDUFB2, ROR2, SFRP1, CDH13, BARX1,
SMCO2, NIPAL2, GLT8D2, TMEM205, TMEM259, SV2C, PPP2R1A, RPAP3, SOX10, H4C9, NRSN1, MIR1204, MORC3, IFT70A, SELENOT, ARHGEF26, ATAD2B, PPP1R3G, SPPL3, NSMAF, MAP7, GNL1, NIPBL, GPX2, H2AC1,
SRP9, NAV2, BTD, ACVR2A, SPON1, CD36, PTPN20, MAP4K4, MEIG1, PPM1B, MIR572, ISLR, JAG1, WIF1, STK4, COPB1, STAG1, BCL9, EVI5, BTG3, ZNF217, ISCA1, OVCH1, ADARB1, CASZ1,
MYLK, FAM9B, MTERF3, CCDC88C, CHN2, AMPH, FTMT, HNRNPH1, DTL, SRXN1, WFDC10B, ZC3H7A, POLG, NAGPA, MEGF6, MYOM3, PTPN13, NEMP1, DHRS12, LOC440173, PMP22, ZNF329, DPYS, KDM3B, PLEKHN1,
SWAP70, DUOX1, KANK1, TERC, GLI1, LCN2, IMPG2, DDX10, TOP1P1, TLE6, ELSPBP1, PGLYRP2, AKAP8, RPF1, GAB1, PCBP1, STIM1, CDC42BPA, TMEM105, DLD, CDH19, HLA-DMB, BCHE, GC, DRD2,
CALD1, CYP46A1, SYT12, ATP23, CTPS1, ABHD11, CDCA7, LYRM4, ABL2, PSKH2, PHACTR3, POLR3E, MMAA, PELI2, SPART, ZNF451, ERCC5, KLF2, RELN, NHS, NR6A1, ORAI3, EXOSC6, HACD2, MAPKAP1,
NMRK2, ANKRD13C, STIMATE, PPP1R36, PGBD3, UGT1A8, LRP5, OR1K1, HNRNPU, DZIP1L, MALT1, ITFG1, LILRB1, RASAL2, CD70, NUP107, PLEKHA7, PLPP5, DNMT1, FOXG1, WDR41, OPRD1, EPN1, SAR1B, MMP7,
NIPAL4, ZSCAN2, PIGP, AGK, APLP2, IRX6, ARRDC1-AS1, HSPA7, NRXN2, RAD51B, DNAAF2, R3HCC1L, BASP1, CA6, HMG20B, ERBIN, GPR37, WDFY2, PRPF38B, CEACAM4, ZNF792, RAB3B, MBP, CHMP2A, PAFAH2,
NFE2L1, PSMD14, GRIK1, PRTG, IFT80, SLC39A11, FOXB1, SVBP, KCTD15, CIT, ZNF677, CSMD1, CCND2, NME4, CBLC, NDUFAF2, ZNF546, OR4Q3, SCN2A, HASPIN, C11orf40, RAB27A, GRIN3B, SWT1, CDH26,
DDX3X, TMPRSS11D, FAR2, WNT3, COXFA4L3, SIGLEC1, CLDN1, ITGAV, DIO2, SARDH, TTTY3B, BAALC, RPL23A, CCDC198, LAIR2, GLIS3-AS1, KIF2B, ABCD3, PTDSS2, SLC66A1, RIC8B, GNAI3, P4HA1, NKAIN1, ZBTB24,
FATE1, MC5R, KCNH8, ZMYND8, ADAM32, SIX6, PRG4, RASSF6, NFATC1, USP7, PPM1J, GLT1D1, GIMAP2, TMEM132E, PPP6C, SRRM1, DACT1, CSNK1A1, H6PD, PDS5B, SCRN1, ZWINT, LINC00467, SNORD12, NPAS2

Link: http://www.ncbi.nlm.nih.gov/gene/367
